Organism: Arabidopsis thaliana
Source: Gene Ontology annotations
Aspect: molecular function
Evidence codes: IBA biological aspect of ancestor; IDA direct assay; IEA electronic annotation; NAS non-traceable author statement

Genes annotated directly (4):
- MDAR6 (monodehydroascorbate reductase 6): enables, IBA
- AT4G21580: enables, IBA
- AT3G02280 (Flavodoxin family protein): enables, IDA PMID:20406405; IEA
- ndhA (NADH dehydrogenase subunit 1): enables, NAS PMID:8768377

Genes annotated directly: enables, IEA (12):
ndhC, nad4L, ndhE, EMB1467, NAD9, ndhH, ndhJ, AT2G07751, nad7, ndhI, AT1G16700, AT1G79010

Further genes annotated to more specific terms (80):
- AOX1A (alternative oxidase 1A)
- AOX1B (alternative oxidase 1B)
- AOX1C (alternative oxidase 1C)
- AOX1D (alternative oxidase 1D)
- AOX2 (alternative oxidase 2)
- AT1G19230 (Riboflavin synthase-like superfamily protein)
- AT1G75280 (NmrA-like negative transcriptional regulator family protein)
- AT1G75290 (NAD(P)-binding Rossmann-fold superfamily protein)
- AT1G75300 (NmrA-like negative transcriptional regulator family protein)
- AT2G07689 (NADH-Ubiquinone/plastoquinone (complex I) protein)
- AT2G07785 (NADH dehydrogenase family protein)
- AT2G07786 (miscRNA)
- AT3G07480 (2Fe-2S ferredoxin-like superfamily protein)
- AT3G19480 (D-3-phosphoglycerate dehydrogenase)
- AT3G45810 (ferric reductase-like transmembrane component family protein)
- AT4G02580
- AT4G11230 (Riboflavin synthase-like superfamily protein)
- AT4G25090 (Riboflavin synthase-like superfamily protein)
- AT4G27270 (Quinone reductase family protein)
- AT4G34540 (NmrA-like negative transcriptional regulator family protein)
- AT4G36750 (Quinone reductase family protein)
- AT4G39230 (NmrA-like negative transcriptional regulator family protein)
- AT5G11770
- AT5G20080
- AT5G58800 (Quinone reductase family protein)
- AT5G60010 (ferric reductase-like transmembrane component family protein)
- AT5G61510 (GroES-like zinc-binding alcohol dehydrogenase family protein)
- ATMDAR2
- ATR1 (P450 reductase 1)
- ATR2 (P450 reductase 2)
- CBR (NADH:cytochrome B5 reductase 1)
- CI51 (51 kDa subunit of complex I)
- CYP89A9 (cytochrome P450, family 87, subfamily A, polypeptide 9)
- FAH1
- FNR1 (ferredoxin-NADP[+]-oxidoreductase 1)
- FNR2 (ferredoxin-NADP[+]-oxidoreductase 2)
- FQR1 (flavodoxin-like quinone reductase 1)
- FRO1
- IM (Alternative oxidase family protein)
- LTO1 (NAD(P)H dehydrogenase (quinone)s)
- MDAR1 (monodehydroascorbate reductase 1)
- MDAR4 (monodehydroascorbate reductase 4)
- MDHAR (monodehydroascorbate reductase)
- MTACP-1 (mitochondrial acyl carrier protein 1)
- mtACP2 (mitochondrial acyl carrier protein 2)
- nad4 (NADH dehydrogenase subunit 4)
- nad6 (NADH dehydrogenase subunit 6)
- ND1
- ND2
- ND5
- NDA1 (alternative NAD(P)H dehydrogenase 1)
- NDA2 (alternative NAD(P)H dehydrogenase 2)
- NDB1 (NAD(P)H dehydrogenase B1)
- NDB2 (NAD(P)H dehydrogenase B2)
- NDB3 (NAD(P)H dehydrogenase B3)
- NDB4 (NAD(P)H dehydrogenase B4)
- NDC1 (NAD(P)H dehydrogenase C1)
- ndhB (NADH dehydrogenase subunit 2)
- ndhD (NADH dehydrogenase subunit 4)
- ndhF (NADH dehydrogenase subunit 5)
- ndhG (NADH dehydrogenase subunit 6)
- ndhK (NADH dehydrogenase subunit K)
- NdhL (inorganic carbon transport protein-like protein)
- NdhM (subunit NDH-M of NAD(P)H:plastoquinone dehydrogenase complex)
- NdhN
- NdhO (NAD(P)H:plastoquinone dehydrogenase complex subunit O)
- NIA1 (nitrate reductase 1)
- NIA2 (nitrate reductase 2)
- NQR
- POR C
- PRR1 (pinoresinol reductase 1)
- PRR2 (pinoresinol reductase 2)
- RBOH F (respiratory burst oxidase protein F)
- RBOHA (respiratory burst oxidase homolog A)
- RBOHB (respiratory burst oxidase-like protein)
- RBOHD (respiratory burst oxidase homologue D)
- RFNR1 (root FNR 1)
- RFNR2 (root FNR 2)
- RHD2 (NADPH/respiratory burst oxidase protein D)
- RLF (reduced lateral root formation)

GO term: oxidoreductase activity, acting on NAD(P)H
Catalysis of an oxidation-reduction (redox) reaction in which NADH or NADPH acts as a hydrogen or electron donor and reduces a hydrogen or electron acceptor.
Identifier: GO:0016651
Parent terms: is a oxidoreductase activity
Child terms with annotated genes: NADH dehydrogenase activity (44); NADPH dehydrogenase activity (17); oxidoreductase activity, acting on NAD(P)H, heme protein as acceptor (8); oxidoreductase activity, acting on NAD(P)H, quinone or similar compound as acceptor (56); ferulate 5-hydroxylase activity (1); oxidoreductase activity, acting on NAD(P)H, oxygen as acceptor (23)
